Set: morphological
Species: Homo sapiens
Database: Harmonizome dataset Phosphosite Textmining Biological Term Annotations
Set type: biological term
Association: protein-biological term associations by occurrence of biological term in abstracts of publications describing phosphosite on protein
Measurement: association by text-mining

Genes (91):
PDGFRA, DCX, RHOA, MAP1B, CREB1, PLK2, MOB1B, ANXA2, RDX, CEBPA, ACACB, PTK2B, CDKN1B, CTTN, MAP2K1, PAK3, STK4, MAPK7, MSN, PI4KB, TRIP6, CITED2, MIP, MET, STAT3,
MARK1, IGF1R, EDC3, ALDH1L1, OLIG1, PXN, RAPGEF1, TSKS, EZR, NGEF, MAPK14, DBI, PRKAA1, AKT1, MVB12A, ADD2, DNM1L, MAPK8, TSSK4, GSK3B, CSF1R, ATM, CAV1, ATXN1, RB1,
PRKACB, AQP9, PRKAA2, CSF3R, H2AX, LCP1, PLCG1, RET, DOCK7, MAPK1, LRATD1, ARHGEF2, NTRK1, CRMP1, MAPT, MARK2, CHEK1, DYNLT1, SNAI1, TP53, PDGFRB, STMN1, MOB1A, PTK2, RPS6KB1,
JUN, LGALS3, SRC, NFKBIA, DLG4, ARHGAP35, MAPK3, NME3, NPHS1, MAP2, EGFR, DAB1, RIPK1, CD44, CUL5, KRT8
